# Abnormal eating behavior

Organism: Homo sapiens
Source: DisGeNET, all sources
Class: Mental or Behavioral Dysfunction

Score 0.1 to 0.3 (6):
- DPYD (dihydropyrimidine dehydrogenase)
- LEP (leptin)
- NKX2-1 (NK2 homeobox 1)
- SLC25A13 (solute carrier family 25 member 13)
- LARP7 (La ribonucleoprotein 7, transcriptional regulator)
- PCDH19 (protocadherin 19)

Score below 0.1, mostly text-mined (2):
- GCG (glucagon)
- GLP1R (glucagon like peptide 1 receptor)

UMLS: C4021982
